# histone H3S10 kinase activity

Organism: Aspergillus nidulans FGSC A4
Source: Gene Ontology annotations
Aspect: molecular function
Evidence codes: IDA direct assay; IEA electronic annotation

Catalysis of the reaction: histone H3-serine (position 10) + ATP = histone H3-phosphoserine (position 10) + ADP. This reaction is the addition of a phosphate group to the serine residue at position 10 of histone H3.

Genes annotated directly (2):
- ANIA_05815 (aurora family serine/threonine-protein kinase): enables, IEA
- nimA: enables, IDA PMID:10975520

Identifier: GO:0035175
Synonyms: histone kinase activity (H3-S10 specific); histone serine kinase activity (H3-S10 specific); histone-serine kinase activity (H3-S10 specific)
Parent terms: is a protein serine/threonine kinase activity; is a histone H3 kinase activity
